# chemical compound accumulation: decreased (ceramide)

Organism: Saccharomyces cerevisiae S288C
Source: Saccharomyces Genome Database phenotype annotations

Genes whose perturbation gives this phenotype (14):
- ELO1 (fatty acid elongase ELO1): null, classical genetics, α-factor (20μg/ml), severely reduced levels of ceramide B (cer-B) in the null mutant (bar1 mutant background) in the pre PMID:28745545
- ELO2 (fatty acid elongase ELO2): null, classical genetics, reduced levels of Cer-A in the null mutant PMID:28745545; null, classical genetics, α-factor (20μg/ml), reduced levels of ceramide-A (Cer-A) in the null mutant (bar1 mutant background) in the presence of  PMID:28745545
- ELO3 (fatty acid elongase ELO3): null, classical genetics, reduced levels of Cer-A and Cer-C in the null mutant PMID:28745545; null, classical genetics, α-factor (20μg/ml), reduced levels of ceramide-A (Cer-A) in the null mutant (bar1 mutant background) in the presence of  PMID:28745545
- LCB2 (serine C-palmitoyltransferase LCB2): repressible, classical genetics, similar results for long-chain bases (LCBs), inositophosphorylceramide (IPC), and mannosyl-inositol- PMID:20182505
- NCR1 (sphingolipid transporter): null, classical genetics, long chain ceramides (C14 to C22) PMID:28988886; null, classical genetics, very long chain ceramides (C24 to C26) PMID:28988886
- ORM1 (sphingolipid homeostasis protein ORM1): overexpression, classical genetics, similar results for long-chain bases (LCBs), inositol phosphorylceramide (IPC), and mannosyl-inosito PMID:20182505
- ORM2 (sphingolipid homeostasis protein ORM2): overexpression, classical genetics, similar results for long-chain bases (LCBs), inositol phosphorylceramide (IPC), and mannosyl-inosito PMID:20182505; activation, classical genetics, reduction in the levels of ceramides in lipid extracts from the null mutant PMID:31368600
- SIT4 (type 2A-related serine/threonine-protein phosphatase SIT4): null, classical genetics, long chain ceramides (C14 to C22) PMID:28988886
- SLI1 (N-acetyltransferase): null, classical genetics, myriocin (10ng/ml), reduced accumulation of ceramide in the null relative to wt in cells treated with ISP-1 (myriocin),  PMID:15025559
- SUR2 (sphingosine hydroxylase): null, classical genetics, large reduction in the levels the major ceramide CER44:0;4, and reduced levels of CER44:0;3 PMID:36897280; null, classical genetics, total ceramide content reduced by half relative to wt PMID:39719180
- TOR1 (phosphatidylinositol kinase-related protein kinase TOR1): null, classical genetics, glucose (10%), reduction in the levels of ceramide induced by high glucose or high fructose toxicity during chronol PMID:40756896
- TUL1 (ubiquitin-protein ligase TUL1): null, classical genetics, reduction in the levels of ceramides in lipid extracts from the null mutant PMID:31368600
- VAC8 (protein anchor VAC8): null, classical genetics, glucose (10%), reduction in the levels of ceramides induced by high glucose or high fructose toxicity during chrono PMID:40756896
- YDC1 (alkaline dihydroceramidase): overexpression, classical genetics, level of phyto- and dihydroceramides decreased 35-80% PMID:18500447

Parent terms: is a chemical compound accumulation: decreased
